Organism: Caenorhabditis elegans
Source: Alliance of Genome Resources disease annotations (part 2 of 2)
Evidence codes: IEA electronic annotation

Associated genes, continued:
- gpx-5: implicated via orthology, IEA based on GPX3 (Hsa), Gpx1 (Rno); IEA based on GPX3 (Hsa) | marker via orthology, IEA based on GPX3 (Hsa), Gpx1 (Rno), Gpx3 (Rno)
- grk-1: marker via orthology, IEA based on Grk5 (Rno)
- grk-2: marker via orthology, IEA based on Grk2 (Rno), Grk3 (Rno)
- gsa-1: implicated via orthology, IEA based on GNAS (Hsa)
- gsk-3: marker via orthology, IEA based on Gsk3b (Rno)
- gsr-1: marker via orthology, IEA based on GSR (Hsa), Gsr (Rno)
- gst-10: implicated via orthology, IEA based on GSTM1 (Hsa) | marker via orthology, IEA based on Gstm1 (Rno), Gstm2 (Rno), Gstm3 (Rno)
- gst-23: implicated via orthology, IEA based on GSTM1 (Hsa) | marker via orthology, IEA based on Gstm1 (Rno), Gstm2 (Rno)
- gta-1: implicated via orthology, IEA based on Abat (Rno)
- hda-6: marker via orthology, IEA based on Hdac6 (Rno)
- hif-1: marker via orthology, IEA based on HIF1A (Hsa), Hif1a (Rno)
- his-12: implicated via orthology, IEA based on H2ax (Rno)
- his-16: implicated via orthology, IEA based on H2ax (Rno)
- his-19: implicated via orthology, IEA based on H2ax (Rno)
- his-21 (Histone H2A): implicated via orthology, IEA based on H2ax (Rno)
- his-3: implicated via orthology, IEA based on H2ax (Rno)
- his-30: implicated via orthology, IEA based on H2ax (Rno)
- his-33: implicated via orthology, IEA based on H2ax (Rno)
- his-35: implicated via orthology, IEA based on H2ax (Rno)
- his-43: implicated via orthology, IEA based on H2ax (Rno)
- his-47: implicated via orthology, IEA based on H2ax (Rno)
- his-51 (Histone H2A): implicated via orthology, IEA based on H2ax (Rno)
- his-53: implicated via orthology, IEA based on H2ax (Rno)
- his-57: implicated via orthology, IEA based on H2ax (Rno)
- his-61: implicated via orthology, IEA based on H2ax (Rno)
- his-65: implicated via orthology, IEA based on H2ax (Rno)
- his-68: implicated via orthology, IEA based on H2ax (Rno)
- his-7: implicated via orthology, IEA based on H2ax (Rno)
- hlh-1: marker via orthology, IEA based on Myod1 (Rno)
- hosl-1 (Hormone-sensitive lipase): implicated via orthology, IEA based on LIPE (Hsa)
- hse-5: implicated via orthology, IEA based on GLCE (Hsa)
- hsp-1: marker via orthology, IEA based on HSPA8 (Hsa)
- hsp-60: marker via orthology, IEA based on Hspd1 (Rno)
- hum-8: implicated via orthology, IEA based on Myo6 (Rno)
- hxk-1 (Phosphotransferase): marker via orthology, IEA based on Hk2 (Rno) | implicated via orthology, IEA based on GCK (Hsa)
- hxk-2: marker via orthology, IEA based on Hk2 (Rno)
- hxk-3: implicated via orthology, IEA based on GCK (Hsa) | marker via orthology, IEA based on Hk2 (Rno)
- ins-1 (Insulin-like peptide INSL5): implicated via orthology, IEA based on Ins2 (Rno)
- irk-2 (Inward rectifier potassium channel irk-1): marker via orthology, IEA based on Kcnj11 (Rno)
- irk-3: marker via orthology, IEA based on Kcnj11 (Rno) | implicated via orthology, IEA based on Kcnj8 (Rno)
- jnk-1: implicated via orthology, IEA based on Mapk8 (Rno)
- jun-1: implicated via orthology, IEA based on Jun (Rno)
- K03B8.6: implicated via orthology, IEA based on MMP9 (Hsa) | marker via orthology, IEA based on MMP9 (Hsa), Mmp9 (Rno)
- kcnl-1: marker via orthology, IEA based on KCNN4 (Hsa) | implicated via orthology, IEA based on Kcnn4 (Rno)
- kcnl-3: implicated via orthology, IEA based on Kcnn4 (Rno) | marker via orthology, IEA based on KCNN4 (Hsa)
- kcnl-4: marker via orthology, IEA based on KCNN4 (Hsa) | implicated via orthology, IEA based on Kcnn4 (Rno)
- kin-32: marker via orthology, IEA based on Ptk2 (Rno), Ptk2b (Rno) | implicated via orthology, IEA based on PTK2B (Hsa); IEA based on Ptk2 (Rno)
- klo-1: implicated via orthology, IEA based on Kl (Rno)
- klo-2: implicated via orthology, IEA based on Kl (Rno)
- kqt-3: implicated via orthology, IEA based on Kcnq1 (Rno)
- kynu-1: implicated via orthology, IEA based on Kynu (Rno)
- lbp-5: implicated via orthology, IEA based on FABP3 (Hsa)
- lbp-6: implicated via orthology, IEA based on FABP3 (Hsa)
- lbp-7: implicated via orthology, IEA based on FABP3 (Hsa)
- lbp-8: implicated via orthology, IEA based on FABP3 (Hsa)
- ldh-1: marker via orthology, IEA based on Ldha (Rno)
- lec-7: marker via orthology, IEA based on Lgals3 (Rno)
- lec-8: marker via orthology, IEA based on Lgals3 (Rno)
- let-23: marker via orthology, IEA based on Egfr (Rno)
- let-363 (Target of rapamycin homolog): implicated via orthology, IEA based on Mtor (Rno)
- let-526: marker via orthology, IEA based on Arid1b (Rno)
- let-756: marker via orthology, IEA based on Fgf2 (Rno)
- lgg-2 (Protein lgg;Protein lgg-2): marker via orthology, IEA based on Map1lc3a (Rno)
- lrp-1: implicated via orthology, IEA based on Lrp2 (Rno)
- maoc-1: marker via orthology, IEA based on Hsd17b4 (Rno)
- mca-2: marker via orthology, IEA based on Atp2b1 (Rno)
- mca-3: marker via orthology, IEA based on Atp2b1 (Rno)
- mec-1: marker via orthology, IEA based on Tfpi (Rno)
- mec-10: marker via orthology, IEA based on Scnn1a (Rno), Scnn1b (Rno), Scnn1g (Rno)
- mec-14: marker via orthology, IEA based on Kcnab1 (Rno)
- mec-4: marker via orthology, IEA based on Scnn1a (Rno), Scnn1b (Rno), Scnn1g (Rno)
- mec-6 (Mechanosensory abnormality protein 6): implicated via orthology, IEA based on PON1 (Hsa)
- metr-1: implicated via orthology, IEA based on MTR (Hsa)
- mif-1 (L-dopachrome isomerase): implicated via orthology, IEA based on Mif (Rno)
- mlt-11: marker via orthology, IEA based on Tfpi (Rno)
- mlt-4: implicated via orthology, IEA based on INVS (Hsa)
- mtm-5: implicated via orthology, IEA based on Sbf1 (Rno)
- mtpn-1: implicated via orthology, IEA based on Mtpn (Rno)
- mua-3: marker via orthology, IEA based on Fbn1 (Rno)
- myo-1: marker via orthology, IEA based on Myh7 (Rno)
- myo-2: marker via orthology, IEA based on Myh7 (Rno)
- myo-3: marker via orthology, IEA based on Myh7 (Rno)
- myo-5: marker via orthology, IEA based on Myh7 (Rno)
- ncx-1: marker via orthology, IEA based on Slc8a1 (Rno) | implicated via orthology, IEA based on SLC8A1 (Hsa)
- ncx-2: marker via orthology, IEA based on Slc8a1 (Rno) | implicated via orthology, IEA based on SLC8A1 (Hsa)
- nep-1: implicated via orthology, IEA based on ECE1 (Hsa), Ece1 (Rno) | marker via orthology, IEA based on Ece1 (Rno)
- nep-10: implicated via orthology, IEA based on ECE1 (Hsa), Ece1 (Rno) | marker via orthology, IEA based on Ece1 (Rno)
- nep-11: marker via orthology, IEA based on Ece1 (Rno) | implicated via orthology, IEA based on ECE1 (Hsa), Ece1 (Rno)
- nep-13: implicated via orthology, IEA based on ECE1 (Hsa)
- nep-2: implicated via orthology, IEA based on Mme (Rno)
- nep-23: marker via orthology, IEA based on Ece1 (Rno) | implicated via orthology, IEA based on ECE1 (Hsa), Ece1 (Rno)
- nep-3: implicated via orthology, IEA based on ECE1 (Hsa), Mme (Rno)
- nep-6: implicated via orthology, IEA based on ECE1 (Hsa), Mme (Rno)
- nep-8: implicated via orthology, IEA based on ECE1 (Hsa)
- nhx-2: implicated via orthology, IEA based on Slc9a3 (Rno)
- nhx-3: implicated via orthology, IEA based on Slc9a3 (Rno)
- nhx-6: implicated via orthology, IEA based on Slc9a3 (Rno)
- nhx-9: implicated via orthology, IEA based on Slc9a3 (Rno)
- nish-1: implicated via orthology, IEA based on Nisch (Rno)
- nkcc-1: implicated via orthology, IEA based on Slc12a2 (Rno)
- npr-1: implicated via orthology, IEA based on PRLHR (Hsa)
- npr-10: implicated via orthology, IEA based on PRLHR (Hsa)
- npr-11: implicated via orthology, IEA based on Npy1r (Rno)
- npr-12: implicated via orthology, IEA based on Npy1r (Rno)
- npr-13: implicated via orthology, IEA based on PRLHR (Hsa)
- npr-4: implicated via orthology, IEA based on PRLHR (Hsa)
- npr-5 (G-protein coupled receptors family 1 profile domain-containing protein): implicated via orthology, IEA based on PRLHR (Hsa)
- nrfl-1: marker via orthology, IEA based on Nherf1 (Rno), Nherf2 (Rno)
- ntc-1: implicated via orthology, IEA based on Oxt (Rno)
- ntr-1: marker via orthology, IEA based on Avpr1a (Rno), Oxtr (Rno) | implicated via orthology, IEA based on Avpr2 (Rno); IEA based on AVPR1A (Hsa)
- ntr-2 (Nematocin receptor 2): implicated via orthology, IEA based on Avpr2 (Rno); IEA based on AVPR1A (Hsa) | marker via orthology, IEA based on Avpr1a (Rno), Oxtr (Rno)
- octr-1: implicated via orthology, IEA based on ADRA2A (Hsa), ADRA2B (Hsa), Adra2b (Rno) | marker via orthology, IEA based on Adra2a (Rno)
- par-5: marker via orthology, IEA based on Ywhaz (Rno)
- pat-2: implicated via orthology, IEA based on ITGA9 (Hsa) | marker via orthology, IEA based on Itgav (Rno)
- pkc-1: implicated via orthology, IEA based on Prkce (Rno)
- pkc-2: implicated via orthology, IEA based on Prkca (Rno), Prkcb (Rno)
- plc-4: marker via orthology, IEA based on Plcd1 (Rno)
- poml-2: implicated via orthology, IEA based on PON1 (Hsa)
- poml-3: implicated via orthology, IEA based on PON1 (Hsa)
- poml-4: implicated via orthology, IEA based on PON1 (Hsa)
- ptp-3: implicated via orthology, IEA based on PTPRD (Hsa)
- pvf-1: marker via orthology, IEA based on Pdgfb (Rno)
- pyk-1: marker via orthology, IEA based on Pkm (Rno)
- pyk-2: marker via orthology, IEA based on Pkm (Rno)
- qdpr-1: marker via orthology, IEA based on Qdpr (Rno)
- R09B5.11: marker via orthology, IEA based on Slc2a1 (Rno), Slc2a3 (Rno)
- rad-51 (DNA repair protein RAD51 homolog): implicated via orthology, IEA based on Rad51 (Rno)
- rgef-1: implicated via orthology, IEA based on RASGRP3 (Hsa)
- rgs-10: marker via orthology, IEA based on Rgs2 (Rno), Rgs4 (Rno), Rgs5 (Rno)
- rgs-11: marker via orthology, IEA based on Rgs2 (Rno), Rgs4 (Rno), Rgs5 (Rno)
- rgs-7: marker via orthology, IEA based on Rgs2 (Rno), Rgs4 (Rno), Rgs5 (Rno)
- rhi-1: marker via orthology, IEA based on Arhgdia (Rno)
- rho-1: marker via orthology, IEA based on Rhoa (Rno)
- rig-5: implicated via orthology, IEA based on NTM (Hsa)
- sca-1: marker via orthology, IEA based on Atp2a3 (Rno)
- scav-1: marker via orthology, IEA based on Cd36 (Rno)
- scav-3: marker via orthology, IEA based on Cd36 (Rno)
- scav-4: marker via orthology, IEA based on Cd36 (Rno)
- scav-5: marker via orthology, IEA based on Cd36 (Rno)
- scav-6: marker via orthology, IEA based on Cd36 (Rno)
- seb-3: implicated via orthology, IEA based on Crhr1 (Rno)
- ser-1: implicated via orthology, IEA based on HTR2A (Hsa)
- ser-4: marker via orthology, IEA based on Htr1b (Rno)
- ser-5: implicated via orthology, IEA based on ADRA1A (Hsa) | marker via orthology, IEA based on Adra1a (Rno)
- sex-1: marker via orthology, IEA based on Pparg (Rno) | implicated via orthology, IEA based on PPARG (Hsa), Pparg (Rno)
- sgk-1: implicated via orthology, IEA based on SGK1 (Hsa)
- shk-1: marker via orthology, IEA based on KCNA3 (Hsa), Kcna5 (Rno)
- skn-1: marker via orthology, IEA based on Nfe2l2 (Rno)
- sknr-1 (BZIP domain-containing protein): marker via orthology, IEA based on Nfe2l2 (Rno)
- sod-1: implicated via orthology, IEA based on SOD1 (Hsa) | marker via orthology, IEA based on SOD1 (Hsa), Sod1 (Rno)
- sod-2: implicated via orthology, IEA based on SOD2 (Hsa), Sod2 (Rno)
- sod-3: implicated via orthology, IEA based on SOD2 (Hsa), Sod2 (Rno)
- sod-5: implicated via orthology, IEA based on SOD1 (Hsa) | marker via orthology, IEA based on SOD1 (Hsa), Sod1 (Rno)
- spe-15: implicated via orthology, IEA based on Myo6 (Rno)
- sqst-1 (ZZ-type domain-containing protein): marker via orthology, IEA based on Sqstm1 (Rno)
- sqst-2: marker via orthology, IEA based on Sqstm1 (Rno)
- sqst-3: marker via orthology, IEA based on Sqstm1 (Rno)
- sqst-4: marker via orthology, IEA based on Sqstm1 (Rno)
- src-1: implicated via orthology, IEA based on Src (Rno)
- src-2: implicated via orthology, IEA based on Src (Rno)
- srp-2: implicated via orthology, IEA based on AGT (Hsa), Agt (Rno), Serpine1 (Rno); IEA based on AGT (Hsa) | marker via orthology, IEA based on Agt (Rno), SERPINE1 (Hsa), SERPINF2 (Hsa), Serpine1 (Rno), S
- srp-6: implicated via orthology, IEA based on AGT (Hsa); IEA based on AGT (Hsa), Agt (Rno) | marker via orthology, IEA based on Agt (Rno)
- srp-7: implicated via orthology, IEA based on AGT (Hsa), Agt (Rno); IEA based on AGT (Hsa) | marker via orthology, IEA based on Agt (Rno), SERPINF2 (Hsa)
- srp-8: implicated via orthology, IEA based on AGT (Hsa); IEA based on AGT (Hsa), Agt (Rno) | marker via orthology, IEA based on Agt (Rno), SERPINA1 (Hsa), SERPINE1 (Hsa), SERPINF2 (Hsa), S
- sul-2: marker via orthology, IEA based on Sts (Rno)
- T09B4.8: implicated via orthology, IEA based on AGXT2 (Hsa)
- T14B4.3: marker via orthology, IEA based on Atp6ap2 (Rno)
- T15B7.1 (Fibrinogen C-terminal domain-containing protein): marker via orthology, IEA based on ANGPT1 (Hsa)
- T22B7.3: implicated via orthology, IEA based on DDAH1 (Hsa)
- tag-290: marker via orthology, IEA based on Tfpi (Rno)
- tbh-1: marker via orthology, IEA based on Dbh (Rno) | implicated via orthology, IEA based on DBH (Hsa)
- tkr-1: implicated via orthology, IEA based on Tacr3 (Rno)
- tkr-2: implicated via orthology, IEA based on Tacr3 (Rno)
- tpa-1: implicated via orthology, IEA based on Prkcd (Rno) | marker via orthology, IEA based on PRKCD (Hsa), Prkcd (Rno)
- tph-1: implicated via orthology, IEA based on Tph2 (Rno)
- tra-3: marker via orthology, IEA based on Capn6 (Rno)
- trhr-1: implicated via orthology, IEA based on TRHR (Hsa), Trhr (Rno)
- unc-105: marker via orthology, IEA based on Scnn1a (Rno), Scnn1b (Rno), Scnn1g (Rno)
- unc-120: implicated via orthology, IEA based on Srf (Rno)
- unc-52: marker via orthology, IEA based on Hspg2 (Rno)
- unc-54: marker via orthology, IEA based on Myh7 (Rno)
- unc-55: implicated via orthology, IEA based on Nr2f2 (Rno)
- unc-8: marker via orthology, IEA based on Scnn1a (Rno), Scnn1b (Rno), Scnn1g (Rno)
- vab-15: marker via orthology, IEA based on Msx2 (Rno)
- ver-1: marker via orthology, IEA based on Kdr (Rno), Pdgfra (Rno) | implicated via orthology, IEA based on KDR (Hsa)
- ver-3 (Tyrosine-protein kinase receptor ver-3): implicated via orthology, IEA based on KDR (Hsa) | marker via orthology, IEA based on Kdr (Rno)
- ver-4: implicated via orthology, IEA based on KDR (Hsa) | marker via orthology, IEA based on Kdr (Rno)
- vha-20: marker via orthology, IEA based on Atp6ap2 (Rno)
- vhl-1: implicated via orthology, IEA based on VHL (Hsa)
- W01C8.5: marker via orthology, IEA based on THBD (Hsa), Thbd (Rno)
- wnk-1: implicated via orthology, IEA based on WNK1 (Hsa), WNK4 (Hsa), Wnk4 (Rno)
- xdh-1: implicated via orthology, IEA based on XDH (Hsa), Xdh (Rno) | marker via orthology, IEA based on Xdh (Rno)
- Y37A1A.3: marker via orthology, IEA based on Slc2a1 (Rno), Slc2a3 (Rno)
- Y55F3BR.2: marker via orthology, IEA based on Tfpi (Rno)
- zig-10: marker via orthology, IEA based on F11r (Rno)
- ZK484.7 (Protein-tyrosine phosphatase): marker via orthology, IEA based on Ptpn1 (Rno)
- zmp-2: marker via orthology, IEA based on Mmp9 (Rno)
- zmp-3: marker via orthology, IEA based on Mmp9 (Rno)
- zmp-5 (Peptidase metallopeptidase domain-containing protein): implicated via orthology, IEA based on MMP1 (Hsa), MMP2 (Hsa) | marker via orthology, IEA based on MMP1 (Hsa), Mmp2 (Rno)
- zmp-6: marker via orthology, IEA based on Mmp7 (Rno)
- zoo-1: marker via orthology, IEA based on Tjp2 (Rno)

Further genes annotated to more specific terms (151):
ast-1, atf-4, atp-4, bir-1, bir-2, C01G5.5, C07D8.6, C45B11.6, C56G3.2, catp-5, catp-6, catp-7, cav-2, cdk-7, chhy-1, chil-11, chil-13, chil-15, chil-2, chil-23, chil-24, chil-8, cki-1, cki-2, cpi-1,
cpi-2, cubn-1, cyd-1, cyp-25A3, cyp-25A4, cyp-44A1, daf-1, daf-12, daf-18, daf-4, dhps-1, djr-1.1, djr-1.2, dohh-1, drp-1, egl-15, egrh-1, egrh-2, elt-1, emb-9, ensh-1, exc-15, exo-3, F13B12.2, F49B2.6,
F53F1.2, F56A4.3, F56A4.4, fis-1, fis-2, gap-2, gcn-2, glb-14, glb-34, glp-1, glt-4, got-1.2, got-2.1, got-2.2, gpx-1, gpx-2, gpx-6, gpx-7, gsnl-1, gspd-1, gst-1, gst-25, gst-41, ham-1, hda-1,
hda-2, hda-3, hda-4, hlh-8, hmg-1.2, hmgr-1, hsp-90, hsr-9, ifa-1, ifa-3, iff-1, iff-2, iscu-1, itr-1, jac-1, K08B4.7, K08F9.1, lam-3, lbp-9, let-2, let-381, lin-12, mbk-1, mca-1, mfb-1,
mlt-7, mod-5, mpk-1, mthf-1, nhl-2, nhr-114, nhr-208, nhr-48, nhx-1, nkb-1, nkb-2, nkb-3, ocr-1, ocr-2, ocr-3, ocr-4, osm-9, pbo-4, pcn-1, pde-3, pdi-3, pek-1, phac-1, R151.1, rgs-9,
rsp-3, sars-2, sax-3, skpo-1, skpo-2, sma-2, sma-4, sma-6, sta-1, sup-9, tag-68, tig-2, top-2, trp-1, trp-2, trt-1, twk-20, unc-43, unc-68, W01A11.1, Y105C5A.24, Y38E10A.8, Y39G8B.2, Y45G12C.3, ZC443.1,
ZK154.4

Disease: hypertension
An artery disease characterized by chronic elevated blood pressure in the arteries.
Identifier: DOID:10763
Synonyms: high blood pressure; high blood pressures; HTN; hyperpiesia; vascular hypertensive disorder
Parent terms: is a artery disease
Child terms with annotated genes: hypertension and brachydactyly syndrome (1); malignant hypertension (5); essential hypertension (55); secondary hypertension (80); pulmonary hypertension (175); Pregnancy-Induced Hypertension (155)
